Relations of Homo sapiens EFL1 in curated interaction databases, through Pathway Commons

EFL1 interacts with ABCF2 (BioGRID) [PMID 26344197]; ACTR2 (BioGRID) [PMID 22863883]; AKT1 (BioGRID) [PMID 35831314]; ALAD (BioGRID) [PMID 35831314]; ATXN10 (BioGRID) [PMID 35831314]; BAG1 (BioGRID) [PMID 22863883]; BMI1 (IntAct) [PMID 34316702]; BRD4 (BioGRID) [PMID 32416067]; CDC14A (IntAct/BioGRID) [PMID 27880917]; DDX39A (BioGRID) [PMID 32393512]; DDX51 (BioGRID) [PMID 26344197]; DNAJC3 (BioGRID) [PMID 35831314]; EFTUD2 (BioGRID) [PMID 33961781]; EIF6 (BioGRID) [PMID 34079125]; FBL (BioGRID) [PMID 34079125]; FKBP10 (BioGRID) [PMID 22863883]; H1-4 (IntAct/BioGRID) [PMID 30021884]; HEXA (BioGRID) [PMID 35831314]; INSYN2A (IntAct/BioGRID) [PMID 28514442, 33961781]; KIFBP (BioGRID) [PMID 22863883]; KRT18 (BioGRID) [PMID 35831314]; LINC00839 (BioGRID) [PMID 30631154]; LMNA (BioGRID) [PMID 35831314]; LPP (BioGRID) [PMID 22863883]; MID1 (BioGRID) [PMID 26344197].
EFL1 interacts with MTREX (BioGRID) [PMID 26344197]; MYCN (BioGRID) [PMID 35013218]; NDC80 (BioGRID) [PMID 35831314]; NFIC (BioGRID) [PMID 35831314]; NSUN2 (BioGRID) [PMID 22863883, 35831314]; NTRK1 (BioGRID) [PMID 25921289]; NUDT5 (BioGRID) [PMID 35831314]; OSGEP (BioGRID) [PMID 22863883]; PANK4 (BioGRID) [PMID 22863883]; PCGF6 (BioGRID) [PMID 26186194]; PLCB3 (BioGRID) [PMID 35831314]; PLCG1 (BioGRID) [PMID 35831314]; PLEKHA4 (BioGRID) [PMID 31091453]; PRPF19 (BioGRID) [PMID 35831314]; PTP4A2 (IntAct/BioGRID) [PMID 28514442, 33961781]; RANGAP1 (BioGRID) [PMID 22863883]; ROCK1 (BioGRID) [PMID 35831314]; ROCK2 (BioGRID) [PMID 35831314]; RPRD1B (BioGRID) [PMID 22863883, 35831314]; S100A2 (BioGRID) [PMID 33961781]; SASS6 (IntAct/BioGRID) [PMID 26496610]; SBDS (IntAct/BioGRID) [PMID 26344197, 30545121]; SP3 (BioGRID) [PMID 35831314]; SSB (BioGRID) [PMID 35831314]; TCP1 (BioGRID) [PMID 35831314].
EFL1 interacts with THUMPD3 (BioGRID) [PMID 35831314]; TIPRL (BioGRID) [PMID 35831314]; TLN1 (BioGRID) [PMID 35831314]; TP53RK (BioGRID) [PMID 22863883]; TPD52L2 (BioGRID) [PMID 22863883]; TRIM28 (BioGRID) [PMID 29955894]; TRIM67 (BioGRID) [PMID 36215168]; TRIP6 (IntAct/BioGRID) [PMID 26186194, 28514442, 33961781]; TUBGCP4 (IntAct/BioGRID) [PMID 26496610]; TXNDC5 (BioGRID) [PMID 35831314]; UFM1 (BioGRID) [PMID 22863883]; UQCRC1 (BioGRID) [PMID 35831314]; VIRMA (BioGRID) [PMID 29507755]; XPO5 (BioGRID) [PMID 35831314]; ZFR (BioGRID) [PMID 35831314].